Transcription factor: ZNF579 (zinc finger protein 579)
Species: Homo sapiens
Database: ChEA3 tissue library, all tissues
Content: genes co-expressed with the factor in samples of this tissue

Co-expressed genes (300):
TAC3, BGLAP, PROX1, ATP5PDP2, TPRN, UNCX, BCRP3, SPAG11B, NFATC2IP, CDKN1C, ATP6V0C, MAP6, KIF5C, CTC-470C15.1, RP11-325O24.5, AC011753.6, CTXN1, DRD4, PRKCG, FIMP1, LHX1, ONECUT3, TMEM260, PPDPF, RP5-828K20.1,
TPSG1, TMEM91, ABHD12, NPTX2, HOMER3, INSM1, WRAP53, MAP1S, MLLT1, GNAZ, RP11-542C16.2, SBK1, RP11-157D18.2, SPATC1L, ARHGEF9, TPBGL, YJEFN3, KIF3B, CTD-2218G20.1, KIF7, SANBR, USP5, GPRIN2, ZFHX4, RASSF8,
ZNF428, RPS15AP38, POLR3H, RPS26P4, HSPA9P1, LHX2, FAM171A2, GAL3ST4, NICOL1, NPIPA3, CHN2, AC009977.1, MRPL53, CELF5, PIERCE1, C16orf46, MYO6, RPS15AP11, DAPK3, RAB15, IGF2BP2, CSNK1E, CNIH2, FAAP20, HNRNPA1P40,
EPN1, CDIPT, MIDN, RP11-283C24.2, NLGN2, NKAIN4, ANKRD11, STMN2, STAG2, MDK, DENND6B, C1orf122, GNRHR2, GPM6A, TNPO2, NHLH1, ARVCF, PTOV1, RPL31P41, RP11-147I11.1, SOX12, ZNF358, RSPO3, SHC2, SNTB2,
TTI1, ZNF618, ZNF219, SRPK2P1, CTBP1, ANKRD33, FAXC, ZNF302, AGAP3, PAGR1, LHX5, FBRSL1, MEX3A, RPL34P26, ZNF282, MAP1B, CCDC124, DOP1A, WHRN, RPL17P25, TIMM44, RP11-157G21.2, AF277315.13, SPP2, PSG2,
FNDC5, RPS15AP18, LUC7L, DLGAP4, CRIPAK, GADD45GIP1, TBR1, B3GALT6, PHF21B, DDAH2, NPIPP1, GCC1, GNAS, ZNF48, AC007365.4, EFS, NPM1P40, AC093106.6, BRSK2, PCGF2, GPC2, MORN4, CTNND2, PPP1R1A, HCFC1R1,
EPOP, NEFM, MAP2K2, TMEM259, SSBP3, MAPK11, UBE2M, GDF1, MARK4, SCRT1, CAMLG, RNFT2, RFXAP, AC007229.3, RP11-126D17.1, NUP62, NEDD8, BASP1, CNTN2, FZD9, STMN3, METRN, ZSWIM4, SCAF1, MZT2B,
RP11-403P14.1, NEFMP1, ZNRF1, ESS2, PPP1R3F, PLXNA1, UBE2HP1, NSUN5P2, GDAP1L1, HRH3, PELP1, GTPBP3, BCAR1, ATP5PDP1, GPR153, CD276, ELFN1, IGSF21, NPIPB15, ELAVL3, COA8, TXNL4A, HES4, CLIP3, EMC6,
NR2F6, CAMK2N1, PARD6G, WBP1, SINHCAFP3, CACTIN, INAFM1, H3-3A, DTX3, IRX3, RP11-490D19.8, TMEM163, CBLN1, CACNB3, SIX5, FSCN1, DNASE1, MTA1, FKBP1B, RAB5IF, RP11-667K14.8, COMTD1, SPINK9, MAGEF1, CCNI,
SEZ6L2, AC073657.1, DIO3, RPS15AP40, DALRD3, DNLZ, ARHGEF10L, TNRC6B, PBX1, MAP7D1, NIPA2, PTRHD1, UBE2E1, PTMS, LARP6, GARIN2, YIPF2, MNT, UBE2S, APC2, SCX, IRX1, FO538757.1, FBXW4P1, STX6,
COPG2, TMEM130, ITSN2, ANO8, RP11-43P5.1, CREG2, STK3, RIPOR1, MANEAL, SP8, SLIT1, RRN3P3, GTF2IP1, USP27X, CTU1, KLHL35, BRI3, ZNF83, NACAD, PEA15, ISLR2, SH2B2, B4GALT2, CTC-505O3.1, RPL12P13,
UCHL1, NAV1, GPR137, FIZ1, FAM89B, ZNF444, ZNF628, CNTFR, SCRIB, FOXH1, RP11-20O24.4, FAM219A, AGTR1, ZNF787, TERF1P1, HINT1P1, CCDC184, PRR36, TTC21A, DYNLL2, KCNH4, SULT1A4, MSRB2, RING1, TMUB1
